proton-transporting two-sector ATPase complex, proton-transporting domain
Rattus norvegicus, Gene Ontology annotations

A protein complex that forms part of a proton-transporting two-sector ATPase complex and carries out proton transport across a membrane. The proton-transporting domain (F0, V0, or A0) includes integral and peripheral membrane proteins.

Identifier: GO:0033177
Parent terms: is a membrane protein complex; part of proton-transporting two-sector ATPase complex
Child terms with annotated genes: proton-transporting V-type ATPase, V0 domain (13)
Aspect: cellular component
Evidence codes: IEA electronic annotation

Genes annotated directly: part of, IEA (8):
Atp6v0c, Atp5mc1l1, Atp5mc2, Atp5mc2l2, Atp5mc1, Atp5mc2l1, Atp5mc3, Atp6v0b

Further genes annotated to more specific terms (11):
- Atp6v0d1 (ATPase H+ transporting V0 subunit D1)
- Rnasek (ribonuclease K)
- Atp6v0e2 (ATPase, H+ transporting V0 subunit e2)
- Atp6ap2 (ATPase H+ transporting accessory protein 2)
- Bacc1 (BPTF associated chromatin complex component 1)
- Atp6v0a4 (ATPase H+ transporting V0 subunit a4)
- Atp6v0d2 (ATPase H+ transporting V0 subunit D2)
- Atp6v0a1 (ATPase H+ transporting V0 subunit a1)
- Tcirg1 (T-cell immune regulator 1, ATPase H+ transporting V0 subunit A3)
- Atp6v0a2 (ATPase H+ transporting V0 subunit a2)
- Atp6v0e1 (ATPase H+ transporting V0 subunit e1)
